Organism: Danio rerio
Source: Gene Ontology annotations
Aspect: biological process
Evidence codes: IEA electronic annotation; IGI genetic interaction; IMP mutant phenotype

Genes annotated directly (12):
- rx1 (retinal homeobox gene 1): involved in, IEA
- cpamd8 (C3 and PZP like alpha-2-macroglobulin domain containing 8): acts upstream of or within, IMP PMID:32274568; IGI with ZFIN:ZDB-GENO-250203-6 PMID:38891949
- rax (retina and anterior neural fold homeobox): acts upstream of or within, IMP PMID:12947416 | involved in, IEA
- ift122 (intraflagellar transport 122 homolog (Chlamydomonas)): involved in, IMP PMID:20493458; IEA
- adamtsl4 (ADAMTS like 4): acts upstream of or within, IGI with ZFIN:ZDB-GENO-250203-6 PMID:38891949
- ccnd1 (cyclin D1): acts upstream of or within, IMP PMID:16284195
- rx2 (retinal homeobox gene 2): involved in, IEA
- pitx2 (paired-like homeodomain 2): acts upstream of or within, IMP PMID:22125274
- alx3 (ALX homeobox 3): acts upstream of or within, IGI with ZFIN:ZDB-GENO-221004-5 PMID:35142342
- fbn1 (fibrillin 1): acts upstream of or within, IMP PMID:35285860
- alx1 (ALX homeobox 1): acts upstream of or within, IGI with ZFIN:ZDB-GENO-221004-5 PMID:35142342; IMP PMID:35142342
- lum (lumican): acts upstream of or within, IMP PMID:33691248

Further genes annotated to more specific terms (121):
- abcb6a (ATP binding cassette subfamily B member 6 (LAN blood group) a)
- abhd12 (abhydrolase domain containing 12, lysophospholipase)
- adamts10 (ADAM metallopeptidase with thrombospondin type 1 motif, 10)
- adamts16 (ADAM metallopeptidase with thrombospondin type 1 motif, 16)
- afap1l2 (actin filament associated protein 1 like 2)
- alcama (activated leukocyte cell adhesion molecule a)
- atf4a (activating transcription factor 4a)
- atoh7 (atonal bHLH transcription factor 7)
- atp6v0ca (ATPase H+ transporting V0 subunit ca)
- atp6v0e1 (ATPase H+ transporting V0 subunit e1)
- atxn7 (ataxin 7)
- bbs4 (Bardet-Biedl syndrome 4)
- bbs9 (Bardet-Biedl syndrome 9)
- bcl6aa (BCL6 transcription repressor aa)
- bcor (BCL6 corepressor)
- bmp7b (bone morphogenetic protein 7b)
- cacna2d4a (calcium voltage-gated channel auxiliary subunit alpha2delta 4a)
- cacna2d4b (calcium voltage-gated channel auxiliary subunit alpha2delta 4b)
- cdh2 (cadherin 2, type 1, N-cadherin (neuronal))
- cdhr1a (cadherin related family member 1a)
- cdk5r1b (cyclin dependent kinase 5, regulatory subunit 1b (p35))
- cep290 (centrosomal protein 290)
- cep76 (centrosomal protein 76)
- chd7 (chromodomain helicase DNA binding protein 7)
- dctn1a (dynactin subunit 1a)
- dctn1b (dynactin subunit 1b)
- dnmt1 (DNA methyltransferase 1)
- dnmt3bb.2 (DNA methyltransferase 3 beta, tandem duplicate b.2)
- dusp26 (dual specificity phosphatase 26)
- efnb2a (ephrin B2a)
- egr1 (early growth response 1)
- epha4a (eph receptor A4a)
- eys (EGF-like photoreceptor maintenance factor)
- fat1a (FAT atypical cadherin 1a)
- fgf3 (fibroblast growth factor 3)
- fgf8a (fibroblast growth factor 8a)
- fn1a (fibronectin 1a)
- foxc1a (forkhead box C1a)
- foxc1b (forkhead box C1b)
- foxh1 (forkhead box H1)
- foxn4 (forkhead box N4)
- gdf6a (growth differentiation factor 6a)
- gfap (glial fibrillary acidic protein)
- gle1 (GLE1 RNA export mediator)
- gmds (GDP-mannose 4,6-dehydratase)
- hdac1 (histone deacetylase 1)
- hsf4 (heat shock transcription factor 4)
- htr1fa (5-hydroxytryptamine receptor 1Fa)
- htr1fb (5-hydroxytryptamine receptor 1Fb)
- insm1a (INSM transcriptional repressor 1a)
- ipo13b (importin 13b)
- irx1a (iroquois homeobox 1a)
- kif3b (kinesin family member 3B)
- lamb4 (laminin subunit beta 4)
- lhx1a (LIM homeobox 1a)
- lmx1bb (LIM homeobox transcription factor 1, beta b)
- mab21l2 (mab-21-like 2)
- mafba (MAF bZIP transcription factor Ba)
- med24 (mediator complex subunit 24)
- med27 (mediator complex subunit 27)
- meis1b (Meis homeobox 1 b)
- mib1 (MIB E3 ubiquitin protein ligase 1)
- nid2a (nidogen 2a (osteonidogen))
- nr2e3 (nuclear receptor subfamily 2, group E, member 3)
- pals1a (protein associated with LIN7 1, MAGUK p55 family member a)
- pax6a (paired box 6a)
- pax6b (paired box 6b)
- pbx2 (pre-B-cell leukemia homeobox 2)
- phactr4a (phosphatase and actin regulator 4a)
- phactr4b (phosphatase and actin regulator 4b)
- pikfyve (phosphoinositide kinase, FYVE finger containing)
- plxna1a (plexin A1a)
- plxna2 (plexin A2)
- poc1b (POC1 centriolar protein B)
- popdc1 (popeye domain cAMP effector 1)
- prkci (protein kinase C, iota)
- prom1a (prominin 1a)
- prox1a (prospero homeobox 1a)
- ptch1 (patched 1)
- ptch2 (patched 2)
- reep6 (receptor accessory protein 6)
- rnf2 (ring finger protein 2)
- rp2 (RP2 activator of ARL3 GTPase)
- rpgrb (retinitis pigmentosa GTPase regulator b)
- rpgrip1 (RPGR interacting protein 1)
- sema4aa (sema domain, immunoglobulin domain (Ig), transmembrane domain (TM) and short cytoplasmic domain, (semaphorin) 4Aa)
- sema6a (sema domain, transmembrane domain (TM), and cytoplasmic domain, (semaphorin) 6A)
- sema6ca (sema domain, transmembrane domain (TM), and cytoplasmic domain, (semaphorin) 6Ca)
- sfrp1a (secreted frizzled-related protein 1a)
- sigmar1 (sigma receptor chaperone 1)
- stat3 (signal transducer and activator of transcription 3 (acute-phase response factor))
- suv39h1a (SUV39H1 histone lysine methyltransferase a)
- synj1 (synaptojanin 1)
- tapt1a (transmembrane anterior posterior transformation 1a)
- tapt1b (transmembrane anterior posterior transformation 1b)
- tatdn1 (TatD DNase domain containing 1)
- tbcd (tubulin folding cofactor D)
- tbx2b (T-box transcription factor 2b)
- tbx5a (T-box transcription factor 5a)
- tcf7l1a (transcription factor 7 like 1a)
- tdgf1 (teratocarcinoma-derived growth factor 1)
- tdrd7a (tudor domain containing 7 a)
- tdrd7b (tudor domain containing 7 b)
- tfec (transcription factor EC)
- tln1 (talin 1)
- top2b (DNA topoisomerase II beta)
- toporsa (topoisomerase I binding, arginine/serine-rich a)
- ttll11 (tubulin tyrosine ligase-like family, member 11)
- ush1c (Usher syndrome 1C)
- ush2a (Usher syndrome 2A (autosomal recessive, mild))
- vax1 (ventral anterior homeobox 1)
- vax2 (ventral anterior homeobox 2)
- wfs1a (Wolfram syndrome 1a (wolframin))
- wfs1b (Wolfram syndrome 1b (wolframin))
- wnt11f2 (wnt 11, family member 2)
- wrap73 (WD repeat containing, antisense to TP73)
- xirp1 (xin actin binding repeat containing 1)
- znf503 (zinc finger protein 503)
- znf644a (zinc finger protein 644a)
- znf644b (zinc finger protein 644b)
- znf703 (zinc finger protein 703)

GO term: camera-type eye morphogenesis
The process in which the anatomical structures of the eye are generated and organized. The camera-type eye is an organ of sight that receives light through an aperture and focuses it through a lens, projecting it on a photoreceptor field.
Identifier: GO:0048593
Synonyms: camera-style eye morphogenesis
Parent terms: is a eye morphogenesis; part of camera-type eye development
Child terms with annotated genes: lens morphogenesis in camera-type eye (13); embryonic camera-type eye morphogenesis (32); retina morphogenesis in camera-type eye (88); iris morphogenesis (3)
